Organism: Mus musculus
Source: MSigDB 2026.2.Mm, GO biological process

Members (7):
Cst7, Cx3cl1, Grn, Ldlr, Nr1d1, Syt11, Tafa3

Set: GOBP_NEGATIVE_REGULATION_OF_MICROGLIAL_CELL_ACTIVATION
negative regulation of microglial cell activation
Exact source: GO:1903979
